# protein import into mitochondrial intermembrane space

Organism: Drosophila melanogaster
Source: Gene Ontology annotations
Aspect: biological process
Evidence codes: IBA biological aspect of ancestor; IC inferred by curator; IEA electronic annotation; ISS sequence or structural similarity

The import of proteins from the cytosol across the outer mitochondrial membrane into the intermembrane space.

Genes annotated directly (9):
- AIF (Apoptosis inducing factor): involved in, ISS
- Ccs (Copper chaperone for superoxide dismutase): involved in, ISS
- mge (maggie): involved in, IC PMID:36517509
- Tom20 (Translocase of outer membrane 20): involved in, IC PMID:36517509
- CG7950 (uncharacterized protein): involved in, IEA; IBA
- Tom7 (Translocase of outer membrane 7): involved in, IC PMID:36517509
- Tom40 (Translocase of outer membrane 40): involved in, IC PMID:36517509
- CG32267 (uncharacterized protein): involved in, IC PMID:36517509
- CG34200 (uncharacterized protein): involved in, IC PMID:36517509

Genes annotated directly: involved in, IBA (4):
Hsp60A, Hsp60D, Hsp60C, Hsp60B

Further genes annotated to more specific terms (1):
- Alr (Augmenter of liver regeneration)

Identifier: GO:0045041
Synonyms: mitochondrial intermembrane space protein import; protein import into mitochondrial IMS; protein transport into mitochondrial IMS; protein transport into mitochondrial intermembrane space
Parent terms: is a mitochondrial protein import pathway
Child terms with annotated genes: protein import into the intermembrane space via the disulfide relay system (3)
